GNF-PF-3878
Homo sapiens, Probes & Drugs

Targets (4):
- KDM1A (lysine demethylase 1A): biochemical pActivity 6.96
- ADRA2A (adrenoceptor alpha 2A): cellular pActivity 5.44
- ADRA2C (adrenoceptor alpha 2C): biochemical pActivity 7.43; cellular pActivity 7.43
- ADRA2B (adrenoceptor alpha 2B): cellular pActivity 5.92
